cystathionine gamma-lyase activity
Macaca mulatta, Gene Ontology annotations

Catalysis of the reaction: L-cystathionine + H2O = 2-oxobutanoate + L-cysteine + NH4+.

Identifier: GO:0004123
Parent terms: is a carbon-sulfur lyase activity
Aspect: molecular function
Evidence codes: IBA biological aspect of ancestor; IEA electronic annotation

Genes annotated directly (1):
- CTH (cystathionine gamma-lyase): enables, IEA; IBA
